Organism: Xenopus laevis
Source: Gene Ontology annotations
Aspect: molecular function
Evidence codes: IEA electronic annotation

Genes annotated directly: enables, IEA (9):
- xpo1.L (exportin 1 L homeolog)
- xpo1.S (exportin 1 S homeolog)
- xpo4.L (exportin 4 L homeolog)
- xpo4.S (exportin 4 S homeolog)
- xpo5.S (exportin 5 S homeolog)
- xpo6.L (exportin 6 L homeolog)
- xpo6.S (exportin 6 S homeolog)
- xpo7.L (exportin 7 L homeolog)
- xpo7.S (exportin 7 S homeolog)

GO term: nuclear export signal receptor activity
Combining with a nuclear export signal (NES) on a cargo to be transported, to mediate transport of a the cargo through the nuclear pore, from the nuclear lumen to the cytoplasm. The cargo can be either a RNA or a protein.
Identifier: GO:0005049
Synonyms: NES receptor
Parent terms: is a nucleocytoplasmic carrier activity
